Organism: Drosophila melanogaster
Source: Alliance of Genome Resources disease annotations
Evidence codes: IEA electronic annotation

Associated genes (3):
- Hex-A (Hexokinase A): implicated via orthology, IEA based on HK1 (Hsa)
- Hex-C (Hexokinase C): implicated via orthology, IEA based on HK1 (Hsa)
- Hex-t2 (Hexokinase testis 2): implicated via orthology, IEA based on HK1 (Hsa)

Disease: retinitis pigmentosa 79
A retinitis pigmentosa that has material basis in heterozygous mutation in the HK1 gene on chromosome 10q22.
Identifier: DOID:0061108
Synonyms: RP79
Parent terms: is a autosomal dominant disease; is a retinitis pigmentosa
